Organism: Drosophila melanogaster
Source: FlyBase phenotype annotations (phenotypic class, or the anatomical structure affected)

Genes whose perturbation gives this phenotype (4):
- ap (apterous): ap<P44> PMID:1524829
- Dr (Drop): Dr<Δ68> PMID:9486795
- LanA (Laminin A): LanA<9-32> (embryonic stage) PMID:7781902
- numb (numb): numb<1> PMID:9428422

Phenotype: muscle cell of abdominal 2 ventral acute muscle 3
Any muscle cell (FBbt:00005074) that is part of some abdominal 2 ventral acute muscle 3 (FBbt:00058510).
Identifier: FBbt:00000691
Synonyms: A2 VA3 cell
Parent terms: is a muscle cell of ventral acute muscle 3; is a abdominal 2 ventral acute muscle cell; part of abdominal 2 ventral acute muscle 3
